YIPF6
Homo sapiens, miEAA, miRTarBase mature

microRNAs (70):
- hsa-miR-103a-3p
- hsa-miR-107
- hsa-miR-1226-5p
- hsa-miR-1271-3p
- hsa-miR-1301-3p
- hsa-miR-15a-5p
- hsa-miR-15b-5p
- hsa-miR-16-5p
- hsa-miR-195-5p
- hsa-miR-196a-5p
- hsa-miR-196b-5p
- hsa-miR-19a-5p
- hsa-miR-19b-1-5p
- hsa-miR-19b-2-5p
- hsa-miR-2054
- hsa-miR-28-5p
- hsa-miR-302b-5p
- hsa-miR-302d-5p
- hsa-miR-3121-5p
- hsa-miR-3139
- hsa-miR-320a-3p
- hsa-miR-320b
- hsa-miR-320c
- hsa-miR-320d
- hsa-miR-331-3p
- hsa-miR-3679-3p
- hsa-miR-3680-3p
- hsa-miR-380-3p
- hsa-miR-3927-3p
- hsa-miR-424-5p
- hsa-miR-4280
- hsa-miR-4325
- hsa-miR-433-3p
- hsa-miR-4330
- hsa-miR-4429
- hsa-miR-450b-5p
- hsa-miR-4517
- hsa-miR-455-5p
- hsa-miR-4698
- hsa-miR-497-5p
- hsa-miR-5047
- hsa-miR-507
- hsa-miR-511-3p
- hsa-miR-545-3p
- hsa-miR-550a-3-5p
- hsa-miR-550a-5p
- hsa-miR-550b-2-5p
- hsa-miR-551b-5p
- hsa-miR-557
- hsa-miR-6081
- hsa-miR-610
- hsa-miR-6124
- hsa-miR-615-3p
- hsa-miR-6516-3p
- hsa-miR-6516-5p
- hsa-miR-652-3p
- hsa-miR-6734-5p
- hsa-miR-6801-3p
- hsa-miR-6810-3p
- hsa-miR-6826-3p
- hsa-miR-6831-5p
- hsa-miR-6834-5p
- hsa-miR-6838-5p
- hsa-miR-6843-3p
- hsa-miR-6848-3p
- hsa-miR-708-5p
- hsa-miR-7156-3p
- hsa-miR-8062
- hsa-miR-8063
- hsa-miR-873-5p
